Organism: Saccharomyces cerevisiae S288C
Source: Gene Ontology annotations
Aspect: biological process
Evidence codes: IBA biological aspect of ancestor; IEA electronic annotation

Genes annotated directly: involved in, IEA; IBA (5):
HXK1, NGK1, EMI2, HXK2, GLK1

Further genes annotated to more specific terms (13):
- ROD1 (Rod1p)
- YCK2 (serine/threonine protein kinase YCK2)
- YCK1 (serine/threonine protein kinase YCK1)
- GPB2 (Gpb2p)
- GPB1 (Gpb1p)
- GPA2 (guanine nucleotide-binding protein subunit alpha)
- SNF3 (glucose sensor)
- RGT2 (glucose sensor)
- TPK2 (cAMP-dependent protein kinase catalytic subunit TPK2)
- PFK2 (6-phosphofructokinase subunit beta)
- REG2 (protein phosphatase regulator REG2)
- GPR1 (Gpr1p)
- STB3 (Stb3p)

GO term: intracellular glucose homeostasis
A homeostatic process involved in the maintenance of a steady state level of glucose within a cell.
Identifier: GO:0001678
Synonyms: cell glucose homeostasis; cellular glucose homeostasis
Parent terms: is a glucose homeostasis; is a intracellular chemical homeostasis
Child terms with annotated genes: cellular response to glucose stimulus (13)
